Organism: Homo sapiens
Source: miEAA, NPInter mature

microRNAs (10):
hsa-miR-224-5p, hsa-miR-329-3p, hsa-miR-338-3p, hsa-miR-362-5p, hsa-miR-376a-3p, hsa-miR-376b-3p, hsa-miR-500b-5p, hsa-miR-501-3p, hsa-miR-502-5p, hsa-miR-7-2-3p

microRNA set: CDK5RAP3
